microRNA set: Gm14717
Species: Mus musculus
Database: miEAA, NPInter mature

microRNAs (3):
mmu-miR-34b-5p, mmu-miR-34c-5p, mmu-miR-449a-5p
